Set: TG(18:3(9Z,12Z,15Z)/o-18:0/18:3(9Z,12Z,15Z))
Species: Homo sapiens
Database: Harmonizome dataset HMDB Metabolites of Enzymes
Link: http://www.hmdb.ca/metabolites/HMDB55351
Set type: metabolite
Association: protein-metabolite associations by manual literature curation
Measurement: association by literature curation

Genes (34):
CPT1B, CPT2, LIPC, LIPE, APOB, PNPLA4, MGLL, CPT1A, P4HB, PNLIPRP2, MOGAT3, MTTP, APOE, MOGAT2, CES1, DGAT2, PNLIPRP1, DGAT1, CEL, APOA5, APOC3, CETP, APOA4, PNPLA3, MOGAT1,
PLB1, LIPA, PNLIP, APOA1, LIPF, SLC27A1, CD36, LPL, LIPG
